GOBP_REGULATION_OF_POSTSYNAPTIC_CYTOSOLIC_CALCIUM_ION_CONCENTRATION
Mus musculus, MSigDB 2026.2.Mm, GO biological process

regulation of postsynaptic cytosolic calcium ion concentration

Exact source: GO:0099566

Members (10):
- Atp2b2 (ATPase, Ca++ transporting, plasma membrane 2)
- Calb1 (calbindin 1)
- Fzd9 (frizzled class receptor 9)
- Grid2ip (glutamate receptor, ionotropic, delta 2 (Grid2) interacting protein 1)
- Itpr1 (inositol 1,4,5-trisphosphate receptor 1)
- Myo5a (myosin VA)
- Slc8a2 (solute carrier family 8 (sodium/calcium exchanger), member 2)
- Slc8a3 (solute carrier family 8 (sodium/calcium exchanger), member 3)
- Synpo (synaptopodin)
- Wnt5a (WNT family member 5A)
